smooth muscle tissue
Mus musculus, Alliance of Genome Resources curated wild-type expression

Identifier: EMAPA:32717
Parent terms: is a muscle tissue
Child terms with annotated genes: eye smooth muscle (1); pelvic smooth muscle (83); ureteral smooth muscle layer (85); smooth muscle layer of prostatic urethra (7); alimentary system smooth muscle (201); blood vessel smooth muscle (65); gallbladder smooth muscle (4); prostate gland smooth muscle (12); respiratory system smooth muscle (33); spleen smooth muscle (1)
Aspect: anatomical structure
Further genes annotated only to more specific terms: 322

Genes expressed here (181):
- Sfi1: (TS23, RNA in situ) PMID:21267068
- Aldh1a3: (TS23, RNA in situ) PMID:21267068
- C1ql3: (TS28, RT-PCR) PMID:21378161
- Prss41: (TS28, RT-PCR) PMID:14583634
- Sema6d: (TS28, RT-PCR) PMID:14715272
- Hand1: (TS23, RNA in situ) PMID:7649392
- Dyrk3: (TS28, northern) PMID:11159515
- Rtn1: (TS23, RNA in situ) PMID:21267068
- Dner: (TS23, RNA in situ) PMID:21267068
- Crk: (TS28, RT-PCR) PMID:12894221; (TS28, RNase protection) PMID:12894221
- Barx2 (BarH-like homeobox 2): (TS22, RNA in situ) PMID:15728386
- Lrp11: (TS23, RNA in situ) PMID:21267068
- Gm10340: (TS23, RNA in situ) PMID:21267068
- Nckap1l: (TS28, RT-PCR) PMID:19015308
- Rrad: (TS23, RNA in situ) PMID:16221735
- Acta2: (TS20, immunohistochemistry) PMID:17129766; (TS20, immunohistochemistry) PMID:23562652; 11 more
- Capn3: (TS28, RT-PCR) PMID:10330145
- Chil4: (TS28, RT-PCR) PMID:25294623
- Svil: (TS23, RNA in situ) PMID:21267068
- Fbln1: (TS24, RNA in situ) PMID:8850569
- Tgfb1: (TS23, immunohistochemistry) PMID:9724050; (TS22, immunohistochemistry) PMID:9724050; 1 more
- Mtss2: (TS23, RNA in situ) PMID:21267068
- Rela: (TS23, RNA in situ) PMID:21267068
- Pkd2: (TS25, immunohistochemistry) PMID:10409293
- Tgfbr2: (TS23, immunohistochemistry) PMID:9879710; (TS21, immunohistochemistry) PMID:9879710; 1 more
- Myh11: (TS22, immunohistochemistry) PMID:21932312; (TS21, immunohistochemistry) PMID:12781691
- Itpk1: (TS26, knock-in reporter) PMID:19482943
- Lims1: (TS23, RNA in situ) PMID:21267068
- H19: (TS28, RT-PCR) PMID:24532688
- Fbxl5: (TS28, RT-PCR) PMID:23135277
- Cdc7: (TS23, RNA in situ) PMID:21267068
- Il13ra2: (TS28, northern) PMID:9725226; (TS28, RT-PCR) PMID:9725226
- Creb3l1: (TS23, RNA in situ) PMID:21267068
- Malat1: (TS28, RT-PCR) PMID:28819115
- Gria4: (TS23, RNA in situ) PMID:21267068
- Olfml3: (TS23, RNA in situ) PMID:21267068
- BB283400: (TS28, RT-PCR) PMID:28819115
- Col6a4: (TS23, RNA in situ) PMID:21267068
- 2610042L04Rik: (TS23, RNA in situ) PMID:21267068
- Tpm1: (TS23, RNA in situ) PMID:21267068
- Mir675: (TS28, RT-PCR) PMID:24532688
- Dmd: (TS20, RNA in situ) PMID:1429837; (TS22, RNA in situ) PMID:1429837
- Erg: (TS23, RNA in situ) PMID:21267068
- Lamb1: (TS23, RNA in situ) PMID:21267068
- Aff1: (TS20, RNA in situ) PMID:9365243
- Prss32: (TS28, RT-PCR) PMID:14583634
- Ednrb: (TS23, RNA in situ) PMID:21267068
- Pparg: (TS28, RT-PCR) PMID:23840343
- Tgfbr1: (TS23, immunohistochemistry) PMID:9879710; (TS22, immunohistochemistry) PMID:9879710
- Dmpk: (TS28, RT-PCR) PMID:9158137
- Thbs3: (TS22, immunohistochemistry) PMID:8288588
- Mir291a: (TS23, RNA in situ) PMID:21267068
- Tagln: (TS23, RNA in situ) PMID:21267068
- Fermt2: (TS21, RNA in situ) PMID:16876785; (TS20, RNA in situ) PMID:16876785; 1 more
- Des: (TS28, RNA in situ) PMID:15053987
- Clec7a: (TS23, RNA in situ) PMID:21267068
- Zcchc18: (TS23, RNA in situ) PMID:21267068
- C1qtnf9: (TS28, RT-PCR) PMID:18787108
- Uvrag: (TS23, RNA in situ) PMID:21267068
- Rbpms: (TS23, RNA in situ) PMID:21267068
- Pglyrp4 (peptidoglycan recognition protein 4): (TS28, RT-PCR) PMID:15177568
- Prss33: (TS28, RT-PCR) PMID:14583634
- Abcg4: (TS28, RT-PCR) PMID:12137944
- Lmod1: (TS23, immunohistochemistry) PMID:22157009; (TS21, immunohistochemistry) PMID:22157009
- Mmd: (TS23, RNA in situ) PMID:21267068
- Sox8: (TS23, RNA in situ) PMID:21267068
- Pou3f3: (TS23, RNA in situ) PMID:21267068
- Dyrk1a: (TS28, northern) PMID:11159515
- Hoxa5: (TS23, RNA in situ) PMID:21267068
- Eloc: (TS23, RNA in situ) PMID:21267068
- Rgmb: (TS23, RNA in situ) PMID:21267068
- Bmp4 (bone morphogenetic protein 4): (TS23, RNA in situ) PMID:16545622; (TS21, knock-in reporter) PMID:12781691
- Ckb: (TS23, RNA in situ) PMID:21267068
- Plp1: (TS21, immunohistochemistry) PMID:15139298
- Snrpn (small nuclear ribonucleoprotein N): (TS23, RNA in situ) PMID:21267068
- Snurf (SNRPN upstream reading frame): (TS23, RNA in situ) PMID:21267068
- Ckm: (TS23, RNA in situ) PMID:21267068
- Sdsl: (TS28, RT-PCR) PMID:15757516
- Desi2: (TS26, immunohistochemistry) PMID:23567336
- Nes: (TS20, immunohistochemistry) PMID:18729210
- Rarb: (TS23, RNA in situ) PMID:21267068
- Chi3l1: (TS28, RT-PCR) PMID:25294623
- Aoc3 (amine oxidase, copper containing 3): (TS25, immunohistochemistry) PMID:18729210; (TS24, immunohistochemistry) PMID:18729210; 2 more
- Popdc2: (TS23, RNA in situ) PMID:21267068; (TS20, knock-in reporter) PMID:18189275; 1 more
- Nr5a2: (TS28, RT-PCR) PMID:16500646
- Sorcs2: (TS24, RNA in situ) PMID:11165493
- Nefl: (TS23, RNA in situ) PMID:21267068
- Enpp2: (TS26, RNA in situ) PMID:10473125; (TS24, RNA in situ) PMID:10473125
- BC002059: (TS23, RNA in situ) PMID:21267068
- Nid2: (TS22, RNA in situ) PMID:12243745
- H2-T10: (TS23, RNA in situ) PMID:21267068
- Rcsd1: (TS23, RNA in situ) PMID:21267068
- Gap43: (TS23, RNA in situ) PMID:21267068
- Col2a1: (TS23, RNA in situ) PMID:21267068
- Usp40: (TS28, RT-PCR) PMID:28148530
- Slc24a3: (TS23, RNA in situ) PMID:21267068
- Itga4: (TS23, immunohistochemistry) PMID:7526952; (TS23, RNA in situ) PMID:8522070; 1 more
- Erc2: (TS23, RNA in situ) PMID:21267068
- Ireb2: (TS28, RT-PCR) PMID:23135277
- Msln: (TS23, RNA in situ) PMID:21267068
- Itga9: (TS26, immunohistochemistry) PMID:8601035; (TS28, immunohistochemistry) PMID:8601035; 2 more
- Six5 (sine oculis-related homeobox 5): (TS28, RT-PCR) PMID:9158137
- Vcan: (TS23, RNA in situ) PMID:16545622
- Cdh2: (TS23, RNA in situ) PMID:21267068
- Osbpl3: (TS23, RNA in situ) PMID:21267068
- Mapt: (TS23, RNA in situ) PMID:21267068
- Sned1: (TS25, RNA in situ) PMID:15162516
- Lipa: (TS28, northern) PMID:8725147
- Pdlim5 (PDZ and LIM domain 5): (TS23, immunohistochemistry) PMID:16549780
- Abcc12: (TS28, RT-PCR) PMID:12801629
- Bltp2: (TS23, RNA in situ) PMID:21267068
- Hand2: (TS23, RNA in situ) PMID:21267068
- Pgf: (TS28, RT-PCR) PMID:8903720
- Hacd1: (TS22, RNA in situ) PMID:10644438
- Nsg1: (TS23, RNA in situ) PMID:21267068
- Get1: (TS23, RNA in situ) PMID:21267068
- Prss30: (TS28, RT-PCR) PMID:14583634
- Smtn (smoothelin): (TS23, RNA in situ) PMID:21267068
- H2-T22: (TS23, RNA in situ) PMID:21267068
- Pla2g4a: (TS23, RNA in situ) PMID:21267068
- Atxn3: (TS24, immunohistochemistry) PMID:15233999; (TS28, immunohistochemistry) PMID:15233999
- Galnt18: (TS23, RNA in situ) PMID:21267068
- Elavl2: (TS23, RNA in situ) PMID:21267068
- Pdlim4: (TS23, RNA in situ) PMID:21267068
- Dgkd: (TS28, RT-PCR) PMID:17021016
- Hspa12b (heat shock protein family A (Hsp70) member 12B): (TS23, RNA in situ) PMID:21267068
- Hspb6: (TS24, RNA in situ) PMID:15226823
- Chrna3: (TS23, RNA in situ) PMID:21267068
- Epb41l1: (TS23, RNA in situ) PMID:21267068
- Fn1: (TS23, immunohistochemistry) PMID:7526952
- Nog: (TS23, knock-in reporter) PMID:12781691; (TS22, knock-in reporter) PMID:12781691; 1 more
- Tha1: (TS28, RT-PCR) PMID:15757516
- Lrrk2: (TS28, northern) PMID:18045479
- Adgre5: (TS23, RNA in situ) PMID:21267068
- Mirc35hg: (TS28, RT-PCR) PMID:28819115
- Sobp: (TS28, RT-PCR) PMID:18579736
- Dstn (destrin): (TS23, RNA in situ) PMID:21267068
- Afap1l2 (actin filament associated protein 1-like 2): (TS23, RNA in situ) PMID:21267068
- Hmgn5: (TS28, northern) PMID:10692437
- Hmga2: (TS22, RNA in situ) PMID:9824208
- Lrrk1: (TS28, northern) PMID:18045479
- Pamr1: (TS23, RNA in situ) PMID:21267068
- Lrrtm3: (TS23, RNA in situ) PMID:21267068
- Phpt1: (TS28, immunohistochemistry) PMID:19396692
- Ptpmt1: (TS28, RT-PCR) PMID:15247229
- Slc25a21: (TS28, RT-PCR) PMID:19825180
- Cd2ap: (TS28, northern) PMID:9741631
- Dyrk2: (TS28, northern) PMID:11159515
- Slk: (TS28, northern) PMID:9808774
- Fgf18: (TS28, northern) PMID:9742123
- Asb2: (TS23, RNA in situ) PMID:21267068
- Stmn2: (TS23, RNA in situ) PMID:21267068
- Nckap1: (TS28, RT-PCR) PMID:19015308
- Aco1: (TS28, RT-PCR) PMID:23135277
- Fstl1: (TS20, RNA in situ) PMID:17129766; (TS22, RNA in situ) PMID:17129766; 1 more
- A2ml1: (TS28, RT-PCR) PMID:30899053
- Gucy2g: (TS28, RT-PCR) PMID:14713286
- Ehbp1l1: (TS23, RNA in situ) PMID:21267068
- Mif: (TS28, immunohistochemistry) PMID:10473131; (TS24, immunohistochemistry) PMID:10473131
- Epas1: (TS26, immunohistochemistry) PMID:12606578
- Sox2: (TS23, RNA in situ) PMID:21267068
- Nkx2-3: (TS23, RNA in situ) PMID:21267068
- Thbd: (TS23, RNA in situ) PMID:21267068
- Gata3un: (TS28, RT-PCR) PMID:28819115
- Csrp1: (TS23, RNA in situ) PMID:21267068
- Ogn: (TS23, RNA in situ) PMID:21267068
- Tpm2: (TS24, RNA in situ) PMID:15226823
- Pdlim7: (TS26, knock-in reporter) PMID:24278323
- Or2y7: (TS23, RNA in situ) PMID:21267068
- Sds: (TS28, RT-PCR) PMID:15757516
- Tub: (TS25, RNA in situ) PMID:9700199
- Cisd1: (TS28, RT-PCR) PMID:17376863
- Pip4k2a: (TS23, RNA in situ) PMID:21267068
- Adm: (TS23, immunohistochemistry) PMID:9724050; (TS24, immunohistochemistry) PMID:9724050; 1 more
- Vim: (TS22, immunohistochemistry) PMID:18729210
- Pglyrp3: (TS28, RT-PCR) PMID:15177568
- Snai2: (TS23, RNA in situ) PMID:21267068
- Fbxl22: (TS23, RNA in situ) PMID:21267068
- Chst15: (TS23, RNA in situ) PMID:21267068
- Chil3: (TS28, RT-PCR) PMID:25294623
- Cnn1: (TS23, RNA in situ) PMID:21267068
